Organism: Homo sapiens
Source: DisGeNET, all sources
Class: Disease or Syndrome

Score below 0.1, mostly text-mined (12):
TAC1 IL2RA IL4 IL13 ISG20 NGF OPRM1 MAPK3 TACR1 TRPV1 SEMA3A TSLP

Disease: Prurigo nodularis
UMLS: C0263353
